Gene set: CASP8AP2 human tf ARCHS4 coexpression
Species: Homo sapiens
Database: Enrichr library ARCHS4 TFs Coexp
Set type: genes whose expression correlates most with the named gene across public RNA-seq samples
Resource: http://amp.pharm.mssm.edu/archs4

Genes (299):
ZNF814, CBX5, OR2A20P, NRXN1, HELLS, RPL39P26, SMC3, MAD2L1, PDPR, PHF6, SMG1, NBPF1, SDHAP1, ANKRD62P1, ZGRF1, USP37, RP11-815J4.6, GRIP2, SMC4, RP11-458D21.5, AF011889.5, SMG1P5, HAUS6, SMG1P2, BMS1P3,
RMI2, RPL36AP33, CTD-2104P17.1, CSPG4P11, TPR, CENPU, ENPP7P1, BMS1P4, ZNF37A, BDP1, BRWD1, SLC39A10, AC025263.3, CLSPN, PAICSP4, BLM, RP11-141C7.5, RP11-885B4.2, ZFP92, SRSF3, PZP2P, USP1, UBXN8, PRSS51, PPP1R2,
CDRT15, DNA2, ASH1L, ORC3, DTL, NEIL3, ZNF678, DIAPH3, FANCI, AC009120.3, KNTC1, SYNCRIP, RP5-937E21.8, REP15, NUP155, PDPK2P, GLUD1P6, MTAP, ZNF714, RP4-614O4.11, PRIM1, RP11-96C23.11, RP11-484D2.3, AC092835.2, WDR76,
CENPQ, PLK4, CHD1, OR2C3, TTC14, POLD3, GOLGA8M, RP11-720N19.1, RP11-382B18.5, RP11-141C7.2, RP11-407P15.1, BDP1P, SULT1A3, RANBP17, TRMT61B, SRSF10, ACVR2B, CEP57, KIF14, SLC38A1, PCNA, RP11-43F13.1, ANAPC7, MCM10, AL365273.1,
XPO1, PHIP, SUPT16H, BAG4, LCORL, RP11-303G3.6, ATAD5, FAM91A1, TLK1, ASPM, MIS18BP1, FANCL, PSIP1, GLUD1P2, FAM91A3P, HNRNPU, KIF20B, BMS1P1, AC005779.2, BAZ2B, PMS1, DIP2C-AS1, RP11-574E24.3, BRIP1, BARD1,
NASP, RP11-403I13.9, CCDC150P1, HAT1, MTF2, EXO1, QSER1, PTCHD3P1, ZNF512, PFN1P6, NBPF5P, RP11-123K3.4, SLC71A3P, TAOK1, SNX18P26, MMS22L, SMC6, CEACAM20, PPP2R2D, ENPP7P4, RP11-495P10.10, ZNF451, H2AZ1, RP11-106M3.2, SCRN3,
OR2A1, WFIKKN2, ANKRD36, RP11-403I13.4, NCAPG, CEP78, MSH6, BRCA2, MORF4L1, GPAA1P1, ZBTB45P1, POT1, PFN1P4, MCM4, EZH2, CDC7, PARGP1, CTDSPL2, NIPBL, NFATC3, HMGN2P5, HAPSTR1, GS1-600G8.4, CTD-2285G11.1, BRCA1,
MSH2, PGBD4P3, RP11-50E11.2, KIZ, ZNF207, ZNF705A, ESF1, ZNF680, BMS1, CEP95, PAXBP1, RBBP8, RRM1, PRKDC, BPTF, AC004381.8, MGA, MGAM2, LMOD1, ZRANB2, RP3-465N24.5, PUS7L, HNRNPR, CLSTN2, SYNE2,
OR2A9P, OBI1, PRIM2, DHFR, ESCO2, ZFP90, RP11-403P17.5, HELZ, XRCC2, CD99P1, CSPG4P13, CREB1, AC010547.9, GINS2, ESCO1, RP11-1223D19.2, RP11-611O2.3, PDZK1P1, PCLAF, TCERG1, RP11-182J1.14, AC023908.1, ZNF460, NPIPB9, TMEM209,
KNOP1, FBXO5, YTHDF3, ANTXRLP1, ATE1OSP, GPBP1, RP11-508N22.9, PDXDC2P, LMO7DN, RBBP4, ROCK1, DONSON, KLHL28, TMPO, RP11-23J9.7, PTBP2, CSPG4P5, RP11-343C2.9, RFC1, CDK1, XX-FW81066F1.2, RFC4, SYNJ2BP-COX16, SRRM1, WRN,
HACD3, AC243587.1, BMS1P7, WDHD1, POLA1, CEP192, RO60, SPTLC1P1, RP11-343C2.7, RP11-1221G12.2, RFC3, DEFB109A, OR2A42, U2SURP, RP11-505K9.4, N4BP2L2, MCM6, RBBP4P2, RP11-77K12.5, ZNF286A, LARS1, CCDC14, SEC16B, GMNN, CR848007.2,
RNASE4, SASS6, CTD-2547E10.6, ZNF518A, KIF15, SCAMP1, RAD51AP1, RIF1, SHPRH, AC027682.1, CDC6, FAM111B, PHF3, AC131097.4, STRIP1, PRPF40A, PCBP2, DEFB109D, AC093724.2, RP11-64D22.5, PAICS, RAD54B, BMS1P2, PFN1P3
